Gene set: MTMR4
Species: Homo sapiens
Database: Harmonizome dataset Pathway Commons Protein-Protein Interactions
Description: myotubularin related protein 4.  (NCBI Entrez Gene Database, 9110)
Link: http://www.ncbi.nlm.nih.gov/gene/9110
Set type: interacting protein
Association: protein-protein associations from low-throughput or high-throughput protein-protein interaction data
Measurement: association by data aggregation

Genes (8):
ELAVL1, FASTKD4, HIPK3, HNF4A, NEDD4, SMAD2, SMAD3, UBC
